Organism: Homo sapiens
Source: DIANA-TarBase v9

Targets supported by Luciferase Reporter Assay (1):
NTRK3

Targets supported by PAR-CLIP (175):
PATL1, KRAS, WDR26, KAT6A, EIF2AK4, GPN2, LAMA1, XPNPEP3, WAPL, ZNFX1, WNK1, SON, OXR1, ZFAND5, GSK3B, E2F4, CHAF1A, ZBTB44, RBIS, LRRC57, BOD1L1, MTPAP, BBX, MEF2D, OSER1,
SEC31A, ZNF827, ZNF623, USP22, ADD3, ATP6V0E1, ZBTB41, LAMP2, LATS1, PHACTR4, USP3, ABCF2, NDUFV2, PRKAG1, LMNB1, PALM2AKAP2, LGR4, PDCD4, PDE7A, NUFIP2, CAPNS1, ATOSA, GNL3, BRPF3, CDK16,
G3BP2, FLVCR1, ATF6, ZNF81, IFT140, REST, ZFR, CFLAR, NDUFS1, PRR12, PRIM1, GPHN, CHD8, MT-ND5, PWWP2A, USP9X, PCBP1, USP37, ZNF320, HNRNPA1, PSMC2, UBAP2L, MACROD2, XPO7, LBR,
RAB1A, RUFY2, AAK1, USP5, BRWD3, OTUB1, PSMD8, SAMD9L, UBR5, MIR1915HG, SETD5, RPL31, DDX5, NEDD4, FNDC3B, SNAPC3, CBX6, PTPRA, FASTKD5, RAB14, TTL, CCNI, FOXK2, PDS5B, HECTD4,
HSPA9, IL6, KMT2A, RBM42, ANKFY1, KLHL36, APC, BPTF, LGALS1, RTN4IP1, TTC17, ARHGAP12, ZNF384, CYRIB, DDX6, NFKBIA, GATAD2B, HYCC2, SSB, TXNL1, RFX7, GPR83, PTPN14, FAM222B, TCF7L2,
WASF2, ETV1, POGZ, DYRK1A, NIPBL, NPM3, PLEKHF2, APPL2, ZFAND3, PRMT5, ZNF730, TMEM170A, UBP1, MOB1A, LOC128125822, UBE2K, TXNRD1, MIEF1, PUM1, LLPH, KPNB1, PCGF3, ZBED6, KPNA6, SUZ12,
AGO2, HIPK3, HSPA13, IFT52, SEC24A, PDCD10, NDUFA12, STIP1, INPP1, VPS4A, TFG, BTG2, CUX1, NFIB, SECISBP2, VGLL4, TRIB3, MAP3K2, CYTH1, WDCP, ANKS1A, GPI, ZNF480, TAF6, NAA40

microRNA: hsa-miR-509-3p
